Syk inhibitor II
Homo sapiens, Probes & Drugs

Targets (6):
- BTK (Bruton tyrosine kinase): biochemical pActivity 4.81
- CAMK1D (calcium/calmodulin dependent protein kinase ID): biochemical pActivity 6.36
- ITK (IL2 inducible T cell kinase): biochemical pActivity 4.65
- PRKCE (protein kinase C epsilon): biochemical pActivity 5.29
- SYK (spleen associated tyrosine kinase): inhibitor; biochemical pActivity 7.39
- ZAP70 (zeta chain of T cell receptor associated protein kinase 70): inhibitor; biochemical pActivity 4.95
